Bacterial Lung Diseases
Mus musculus, Rat Genome Database disease ontology annotations

Pulmonary diseases caused by bacterial infections.

Identifier: DOID:9008559
Parent terms: is a bacterial infectious disease; is a lung disease; is a Respiratory Tract Infections
Child terms with annotated genes: pneumonic tularemia (1); bacterial pneumonia (165)
Evidence codes: IMP mutant phenotype; ISO sequence orthology

Genes annotated directly (2):
- Cxcl15 (C-X-C motif chemokine ligand 15): severity, ISO PMID:24211414
- Marco (macrophage receptor with collagenous structure): disease progression, IMP PMID:28298522

Further genes annotated to more specific terms (163):
Il15ra, Cd209b, Pik3cg, Il23a, Hdc, Lztr1, Il17f, Tlr2, Cxcr3, Pdcd1, Aicda, Akt1, Cd14, Itgb3, Cxcl2, Lepr, Mapk3, Edn1, Ccl5, Cxcl9, Galc, Rorc, Cyp2j6, Eif2s3x, Cd274,
Il6, Pld4, Il33, Tcl1, Il18, Irf1, Upf3b, Il10, Cx3cl1, Il1b, Abcc1, Nos2, Csf3r, Il1rl1, C3, Hmox1, Mmp9, Gp1ba, Mbl2, Ms4a1, Il1rn, Mpo, Irf3, Pecam1, Ido1,
Lbp, Dnase1l3, Pik3cd, Tnf, Ifng, Chi3l1, Il22ra2, Cxcl5, Nod1, Defb4, Fcer2a, Prps1, Ccl19, Ptpn11, Cd86, Hp, Col6a2, Chit1, Pgf, Foxp3, Inhba, Flt1, C3ar1, Atp1b2, Ifngr2,
Sftpb, Defb3, Alox5, Il17c, Il22, Tnfrsf13c, Btk, Ace, Htra3, Irak3, Masp2, Tlr9, Ccl8, Pmp22, Sirt1, Lcn2, Icam1, Fn1, Ccr5, Clec5a, Lep, Tlr4, Ace2, Ripk3, Nod2,
Il1a, Trem1, Tlr5, Cat, Tgfb1, Mc1r, Mapk1, Plac8, F2, Ager, Cftr, Hc, Il13, Ccr2, Il15, Serpine1, Chuk, Crhr1, Ccr7, Crp, Spib, Atm, Fgd1, Ifnar1, Stat3,
Cd80, Cd40, Sting1, Zc3h12a, Ccl4, Sftpa1, Cxcl3, Pten, Slc35a2, Cxcr2, Sftpc, Tnfrsf1b, Mapk8, Il17a, Ccl2, Grk2, Cyp2j9, Tlr6, Ncr1, Csf3, Itgb2, Chat, Tcf7, Tnfrsf1a, Crhr2,
Sftpd, Cxcl1, Ifngr1, Pdpn, Col3a1, Ada, Lamp1, Col6a1, Cxcl11, Fcgr3, Cxcl10, Ido2, Prkn
